Organism: Drosophila melanogaster
Source: FlyEnrichr library GO Biological Process 2018
Set type: genes annotated to a Gene Ontology biological process

Genes (90):
312 ago AGO3 aop aos AP-1mu Atg7 aub Axud1 BI-1 Blm brat Ccn CG13284 CG15120 CG17349 CG33172 cic Csk Cul5 dap dlg1 dpp Dronc Egm
ex FarO fkh foxo ft fuss gig ham hfp Hmr hpo Hsp83 ix l(2)gl l(3)mbt Lam Lhr mael Mer mnb Mnn1 Mnt Nos piwi Pkc98E
PlexA PlexB POSH pros Pten Ptp61F pum Pvf1 Rab5 RhoGAP68F sas sav SCCRO3 scrib sds22 Sesn shn sima sl slmb Snap29 Snoo Snr1 Sox15 Sox21a
spidey spn-E Syx7 tapas tej Tie Tsc1 Tudor-SN Ubx usp Utx Uvrag velo wts Xrp1

Gene set: negative regulation of cellular process (GO:0048523)
